NPY
Homo sapiens, Harmonizome dataset Pathway Commons Protein-Protein Interactions

neuropeptide Y. This gene encodes a neuropeptide that is widely expressed in the central nervous system and influences many physiological processes, including cortical excitability, stress response, food intake, circadian rhythms, and cardiovascular function. The neuropeptide functions through G protein-coupled receptors to inhibit adenylyl cyclase, activate mitogen-activated protein kinase (MAPK), regulate intracellular calcium levels, and activate potassium channels. A polymorphism in this gene resulting in a change of leucine 7 to proline in the signal peptide is associated with elevated cholesterol levels, higher alcohol consumption, and may be a risk factor for various metabolic and cardiovascular diseases. The protein also exhibits antimicrobial activity against bacteria and fungi. [provided by RefSeq, Oct 2014] (NCBI Entrez Gene Database, 4852)

Link: http://www.ncbi.nlm.nih.gov/gene/4852
Set type: interacting protein
Association: protein-protein associations from low-throughput or high-throughput protein-protein interaction data
Measurement: association by data aggregation

Genes (19):
- ATP12A (ATPase H+/K+ transporting non-gastric alpha2 subunit)
- BAG6 (BAG cochaperone 6)
- DPP4 (dipeptidyl peptidase 4)
- FAP (fibroblast activation protein alpha)
- GHRL (ghrelin and obestatin prepropeptide)
- MC4R (melanocortin 4 receptor)
- MEP1A (meprin A subunit alpha)
- MEP1B (meprin A subunit beta)
- NPFF (neuropeptide FF-amide peptide precursor)
- NPFFR2 (neuropeptide FF receptor 2)
- NPY1R (neuropeptide Y receptor Y1)
- NPY2R (neuropeptide Y receptor Y2)
- NPY4R (neuropeptide Y receptor Y4)
- NPY5R (neuropeptide Y receptor Y5)
- NR1H2 (nuclear receptor subfamily 1 group H member 2)
- PMCH (pro-melanin concentrating hormone)
- PYY (peptide YY)
- RAB6A (RAB6A, member RAS oncogene family)
- UBQLN1 (ubiquilin 1)
